Organism: Homo sapiens
Source: miEAA, GO Annotations indirect mature

microRNAs (90):
hsa-let-7c-3p hsa-miR-125a-3p hsa-miR-1277-5p hsa-miR-1294 hsa-miR-1827 hsa-miR-1910-3p hsa-miR-194-3p hsa-miR-214-5p hsa-miR-223-5p hsa-miR-2278 hsa-miR-24-3p hsa-miR-297 hsa-miR-298 hsa-miR-3074-3p hsa-miR-3175 hsa-miR-3179 hsa-miR-3202 hsa-miR-329-3p hsa-miR-335-5p hsa-miR-338-5p hsa-miR-3612 hsa-miR-362-3p hsa-miR-3665 hsa-miR-3915 hsa-miR-3928-3p
hsa-miR-3934-5p hsa-miR-3941 hsa-miR-4252 hsa-miR-4282 hsa-miR-4284 hsa-miR-4316 hsa-miR-4476 hsa-miR-455-3p hsa-miR-4687-5p hsa-miR-4695-5p hsa-miR-4698 hsa-miR-4699-3p hsa-miR-4719 hsa-miR-4755-3p hsa-miR-495-5p hsa-miR-5004-5p hsa-miR-5006-5p hsa-miR-5008-5p hsa-miR-500b-3p hsa-miR-513a-5p hsa-miR-5193 hsa-miR-552-3p hsa-miR-5582-5p hsa-miR-567 hsa-miR-5693
hsa-miR-5694 hsa-miR-5702 hsa-miR-583 hsa-miR-603 hsa-miR-6089 hsa-miR-617 hsa-miR-6499-3p hsa-miR-6499-5p hsa-miR-650 hsa-miR-6501-3p hsa-miR-6505-3p hsa-miR-6511a-5p hsa-miR-6514-3p hsa-miR-6515-3p hsa-miR-6516-5p hsa-miR-657 hsa-miR-665 hsa-miR-6731-5p hsa-miR-6781-5p hsa-miR-6784-3p hsa-miR-6791-3p hsa-miR-6811-3p hsa-miR-6829-3p hsa-miR-6840-3p hsa-miR-6847-3p
hsa-miR-6849-3p hsa-miR-6862-3p hsa-miR-6876-5p hsa-miR-6877-5p hsa-miR-6881-3p hsa-miR-6883-3p hsa-miR-6892-3p hsa-miR-7151-3p hsa-miR-764 hsa-miR-7977 hsa-miR-8063 hsa-miR-8085 hsa-miR-8485 hsa-miR-877-3p hsa-miR-937-5p

microRNA set: regulation of amyloid precursor protein biosynthetic process (GO:0042984)
